Organism: Mus musculus
Source: Enrichr library MGI Mammalian Phenotype 2017
Set type: genes associated with a phenotype

Genes (42):
Abcb4, Agl, Ahr, Aldob, Alms1, Amfr, Bcs1l, Cbs, Cys1, Entpd1, F5, Gbe1, Glmp, Habp2, Hmox1, Ift88, Il5, Ldlr, Lgals3, Lrp6, Ltbp1, Mc4r, Mir122, Mks1, Mrps34,
Ncoa5, Nos2, Pkhd1, Plau, Plaur, Plg, Pkd2, Proc, Rassf2, Rela, Rnf139, Rpgrip1l, Serpine1, Sirt3, Tet2, Tnip1, Xylt2

Gene list: MP:0003333 liver fibrosis
